Disease: immunodeficiency 31B
Species: Mus musculus
Database: Alliance of Genome Resources disease annotations
Description: A primary immunodeficiency disease characterized by impaired cellular responses to interferons A, B, and G resulting increased susceptibility to mycobacteria, Salmonella, and viruses that has material basis in homozygous or compound heterozygous mutation in the STAT1 gene on chromosome 2q32.2.
Identifier: DOID:0111944
Synonyms: IMD31B; IMMUNODEFICIENCY 31B, MYCOBACTERIAL AND VIRAL INFECTIONS, AUTOSOMAL RECESSIVE; predisposition to severe viral infection due to STAT1 deficiency; STAT1 deficiency, autosomal recessive; susceptibility to viral and mycobacterial infections due to STAT1 deficiency
Parent terms: is a autosomal recessive disease; is a primary immunodeficiency disease; is a Mycobacterium Infections; is a viral infectious disease
Evidence codes: IEA electronic annotation

Associated genes (1):
- Stat1 (signal transducer and activator of transcription 1): implicated via orthology, IEA based on STAT1 (Hsa)
